SNX10 (Homo sapiens): relations recorded in curated interaction databases

SNX10 interacts with ARL6IP1 (IntAct/BioGRID) [PMID 25416956, 32296183]; DDA1 (BioGRID) [PMID 37689310]; ELAVL1 (BioGRID) [PMID 19322201]; KAT5 (IntAct) [PMID 32814053]; LMO3 (IntAct) [PMID 32814053]; PRKCA (IntAct) [PMID 32814053]; RABAC1 (IntAct/BioGRID) [PMID 25416956, 32296183]; SETDB1 (IntAct) [PMID 32814053]; YIF1A (IntAct/BioGRID) [PMID 32296183]; YWHAG (IntAct) [PMID 32814053].